GO term: NADPH oxidase complex
Species: Xenopus tropicalis
Database: Gene Ontology annotations
Description: A enzyme complex of which the core is a heterodimer composed of a light (alpha) and heavy (beta) chain, and requires the cytosolic regulatory subunits at least NCF1/p47-phox, NCF2/p67-phox, NCF4/p40-phox and the small GTPase RAC1 or RAC2 for activity. Functions in superoxide generation by the NADPH-dependent reduction of O2.
Identifier: GO:0043020
Parent terms: is a plasma membrane protein complex; is a oxidoreductase complex
Aspect: cellular component
Evidence codes: IBA biological aspect of ancestor; IEA electronic annotation

Genes annotated directly (3):
- ncf2 (neutrophil cytosolic factor 2): part of, IEA; IBA
- ncf4 (neutrophil cytosolic factor 4): part of, IEA; IBA
- cyba (cytochrome b-245 alpha polypeptide): part of, IEA; IBA

Genes annotated directly: part of, IBA (8):
- cybb (cytochrome b-245, beta polypeptide)
- duox1 (dual oxidase 1)
- duox2 (dual oxidase 2)
- ncf1 (neutrophil cytosolic factor 1)
- nox1 (NADPH oxidase 1)
- nox4 (NADPH oxidase 4)
- nox5 (NADPH oxidase, EF-hand calcium binding domain 5)
- noxa1 (NADPH oxidase activator 1)
